Organism: Saccharomyces cerevisiae S288C
Source: Gene Ontology annotations
Aspect: biological process
Evidence codes: IBA biological aspect of ancestor; IDA direct assay; IMP mutant phenotype

Genes annotated directly (7):
- MYO5 (myosin 5): involved in, IMP PMID:8614799
- ARC35 (Arc35p): involved in, IMP PMID:7929582
- CHC1 (clathrin heavy chain): involved in, IBA
- MYO2 (myosin 2): involved in, IMP PMID:37647159
- YHC3 (amino acid transporter YHC3): involved in, IBA
- CMD1 (calmodulin): involved in, IMP PMID:7988551; IMP PMID:9450989
- YPP1 (Ypp1p): involved in, IDA PMID:17576801

Complexes and other annotated entities (2):
- Cytoplasmic dynein complex: involved in, IMP PMID:37647159
- Dynactin complex: involved in, IMP PMID:37647159

Further genes annotated to more specific terms (8):
- APL3 (Apl3p)
- APM4 (Apm4p)
- CLC1 (clathrin light chain CLC1)
- SSA1 (Hsp70 family ATPase SSA1)
- SWA2 (auxilin-like protein SWA2)
- UBX3
- YAP1801 (Yap1801p)
- YAP1802 (Yap1802p)

GO term: receptor-mediated endocytosis
An endocytosis process in which cell surface receptors ensure specificity of transport. A specific receptor on the cell surface binds tightly to the extracellular macromolecule (the ligand) that it recognizes; the plasma-membrane region containing the receptor-ligand complex then undergoes endocytosis, forming a transport vesicle containing the receptor-ligand complex and excluding most other plasma-membrane proteins. Receptor-mediated endocytosis generally occurs via clathrin-coated pits and vesicles.
Identifier: GO:0006898
Synonyms: receptor mediated endocytosis
Parent terms: is a endocytosis; is a vesicle-mediated transport
Child terms with annotated genes: clathrin-dependent endocytosis (8)
